GO term: peptide pheromone maturation
Species: Xenopus tropicalis
Database: Gene Ontology annotations
Description: The generation of a mature, active peptide pheromone via processes unique to its processing and modification. An example of this process is found in Saccharomyces cerevisiae.
Identifier: GO:0007323
Synonyms: pheromone processing
Parent terms: is a protein maturation
Aspect: biological process
Evidence codes: IBA biological aspect of ancestor

Genes annotated directly (1):
- fnta (farnesyltransferase, CAAX box, subunit alpha): involved in, IBA
